B cell chemotaxis
Gallus gallus, Gene Ontology annotations

The directed movement of a B cell guided by a specific chemical concentration gradient. Movement may be towards a higher concentration (positive chemotaxis) or towards a lower concentration (negative chemotaxis).

Identifier: GO:0035754
Parent terms: is a lymphocyte chemotaxis
Aspect: biological process
Evidence codes: IEA electronic annotation

Genes annotated directly (3):
- CYP7B1 (cytochrome P450 family 7 subfamily B member 1): involved in, IEA
- GAS6 (growth arrest specific 6): involved in, IEA
- CH25H (cholesterol 25-hydroxylase): involved in, IEA
